# Allergic bronchopulmonary aspergillosis

Organism: Homo sapiens
Source: Enrichr library Rare Diseases GeneRIF ARCHS4 Predictions
Set type: genes associated with a disease
Resource: https://www.ncbi.nlm.nih.gov/gene/about-generif

Genes (200):
TMEM127, SIGLEC9, LGALS9, NCF1C, OAS2, LILRB4, CD68, ITGAM, LCP1, ACP5, TRIM25, LYN, AP5B1, PILRA, FCER1G, MSC, TFEB, TLR2, FMNL1, FLVCR2, RPS6KA1, HLA-B, DRAM1, ARHGEF2, LILRB1,
TCIRG1, AMPD3, CD86, HCLS1, PIK3AP1, AQP9, MAN2B1, HLA-E, HLA-DMB, TLR8, CTSZ, NFKB2, FGR, CTSH, NFKBIE, IGSF6, ARHGAP30, CCR5, TAP1, IL13RA1, GBP2, CSF2RB, ELF4, LAPTM5, WDFY4,
RELB, PTAFR, CYBB, ACSL1, PARP12, HLA-DPB1, SLC43A2, GRN, CSF1R, ADCY7, ITGAX, CD274, APOBR, STXBP2, IL10RA, GPR84, VAV1, SUSD6, ADGRE2, CCR1, TFEC, TNFRSF14, PLEKHO2, IL17RA, TYROBP,
TBXAS1, C5AR1, RNF19B, CYTH1, SLAMF7, DOCK2, NINJ1, GMIP, MS4A7, NCKAP1L, OSCAR, TRAF1, NCF1, LILRA6, EHBP1L1, ZC3H12A, PARP10, FCGR2C, PRKCD, SIGLEC1, TYMP, GPR132, SRC, CEBPB, PLBD1,
MYD88, ADA2, TNIP1, SPI1, PLAUR, LACTB, CD163, THEMIS2, CD14, CREG1, AOAH, HELZ2, CTSB, CYTH4, FGD2, PLEKHO1, FCGRT, PPP1R18, ALOX5, N4BP1, CCRL2, TNFRSF1B, NOD2, C1QC, STX11,
DHX58, SBNO2, PLCB2, CD53, OGFR, SLC15A3, LITAF, ARAP1, TOM1, MX2, IRF5, SIRPA, PIK3R5, HK3, ADORA2A, EHD1, NPL, MYO1G, SOCS3, ARHGAP31, CLEC7A, CASP5, RAPGEF1, MMP19, CD40,
PTPRE, KCNQ1, PLEK, IL6R, SYK, TNFSF13, STAT6, HCK, TNFAIP2, SMAP2, HLA-DPA1, BCL3, C3AR1, GM2A, MGAT1, SAMHD1, EFHD2, IFI30, CXCL16, CTSS, HLA-DRB1, TEP1, UNC93B1, ARRB2, NCF2,
CYBA, LILRB2, LILRB3, NCF1B, IFNGR2, ICAM1, MAPKAPK2, ARHGAP27, PARP14, MYO9B, NFKB1, IL1RN, PFKFB3, PTPN6, SECTM1, ADPRH, FCGR2B, SQOR, CD4, EMILIN2, VASP, LAP3, MPEG1, HLA-A, PSAP
